BARBITAL
Homo sapiens, Probes & Drugs

Targets (11):
- CHRNA4 (cholinergic receptor nicotinic alpha 4 subunit): antagonist
- CHRNA7 (cholinergic receptor nicotinic alpha 7 subunit): antagonist
- GABRA1 (gamma-aminobutyric acid type A receptor subunit alpha1): potentiator
- GABRA2 (gamma-aminobutyric acid type A receptor subunit alpha2): potentiator
- GABRA3 (gamma-aminobutyric acid type A receptor subunit alpha3): potentiator
- GABRA4 (gamma-aminobutyric acid type A receptor subunit alpha4): potentiator
- GABRA5 (gamma-aminobutyric acid type A receptor subunit alpha5): potentiator
- GABRA6 (gamma-aminobutyric acid type A receptor subunit alpha6): potentiator
- GRIA2 (glutamate ionotropic receptor AMPA type subunit 2): antagonist
- GRIK2 (glutamate ionotropic receptor kainate type subunit 2): antagonist
- LMNA (lamin A/C): biochemical pActivity 4.8
